Organism: Homo sapiens
Source: HGNC gene groups

Members (4):
- ARR3 (arrestin 3)
- ARRB1 (arrestin beta 1)
- ARRB2 (arrestin beta 2)
- SAG (S-antigen visual arrestin)

Gene group: Classical arrestins (ARR)
Identifier: HGNC group 1312
Parent terms: subgroup of Arrestins (ARR)
